spermatogenic failure 26
Rattus norvegicus, Alliance of Genome Resources disease annotations

A spermatogenic failure due to acephalic spermatozoa that is characterized by acephalic spermatozoa due to breakage at the midpiece of the sperm that has material basis in homozygous or compound heterozygous mutation in the TSGA10 gene on chromosome 2q11.2.

Identifier: DOID:0111924
Synonyms: SPGF26; TSGA10-RELATED CONDITION
Parent terms: is a autosomal recessive disease; is a male infertility due to acephalic spermatozoa
Evidence codes: IEA electronic annotation

Associated genes (1):
- Tsga10 (testis specific 10): implicated via orthology, IEA based on TSGA10 (Hsa)
